Organism: Caenorhabditis elegans
Source: WormBase phenotype annotations

Genes whose perturbation gives this phenotype (1):
- unc-20: (allele) WB:WBVar00142969

Phenotype: head muscle contraction variant
Any variation in the contractions of the muscles in the most anterior body region of the animal compared to control.
Identifier: WBPhenotype:0000423
Parent terms: is a muscle system physiology variant
